# abnormal circulating testosterone level

Organism: Mus musculus
Source: Mouse Genome Informatics, Mammalian Phenotype annotations of single-gene genotypes

anomaly in the blood concentration of a potent androgen that promotes development of male secondary sex characteristics and the development of spermatozoa and may regulate sexual desire and help maintain bone and muscle health in both males and females

Genes whose perturbation gives this phenotype (3):
- Sry (sex determining region of Chr Y): X/Sry<em1Takas> PMID:24190364
- Psap (prosaposin): Psap<tm1Suz>/Psap<tm1Suz> PMID:11105903
- Ifitm1 (interferon induced transmembrane protein 1): Ifitm1<tm1.1Ieg>/Ifitm1<tm1.1Ieg> PMID:23115618

Further genes annotated to more specific terms (71):
- Acsbg1 (acyl-CoA synthetase bubblegum family member 1)
- Adra1b (adrenergic receptor, alpha 1b)
- Akt2 (Akt serine/threonine kinase 2)
- Alk (anaplastic lymphoma kinase)
- Ar (androgen receptor)
- Avpr1b (arginine vasopressin receptor 1B)
- Bmi1 (Bmi1 proto-oncogene, polycomb ring finger)
- Brdt (bromodomain, testis-specific)
- Cdkn1b (cyclin dependent kinase inhibitor 1B)
- Cdkn2c (cyclin dependent kinase inhibitor 2C)
- Cga (glycoprotein hormones, alpha subunit)
- Chst8 (carbohydrate sulfotransferase 8)
- Csf1 (colony stimulating factor 1 (macrophage))
- Csnk1g2 (casein kinase 1, gamma 2)
- Cux1 (cut-like homeobox 1)
- Cyp17a1 (cytochrome P450, family 17, subfamily a, polypeptide 1)
- Cyp19a1 (cytochrome P450, family 19, subfamily a, polypeptide 1)
- Ddr2 (discoidin domain receptor family, member 2)
- Dhh (desert hedgehog)
- Egr1 (early growth response 1)
- Esr1 (estrogen receptor 1 (alpha))
- Fkbp4 (FK506 binding protein 4)
- Fshr (follicle stimulating hormone receptor)
- Gata4 (GATA binding protein 4)
- Ggt1 (gamma-glutamyltransferase 1)
- Ghr (growth hormone receptor)
- Gnrhr (gonadotropin releasing hormone receptor)
- Gprc6a (G protein-coupled receptor, family C, group 6, member A)
- Guf1 (GUF1 homolog, GTPase)
- Hmgn3 (high mobility group nucleosomal binding domain 3)
- Hsd17b3 (hydroxysteroid (17-beta) dehydrogenase 3)
- Irs2 (insulin receptor substrate 2)
- Kdm5c (lysine demethylase 5C)
- Kiss1 (KiSS-1 metastasis-suppressor)
- Kiss1r (KISS1 receptor)
- Lep (leptin)
- Lgals3 (lectin, galactose binding, soluble 3)
- Lhb (luteinizing hormone beta)
- Lhcgr (luteinizing hormone/choriogonadotropin receptor)
- Lhx9 (LIM homeobox protein 9)
- Lin28a (lin-28 homolog A)
- Lrp2 (low density lipoprotein receptor-related protein 2)
- Magel2 (MAGE family member L2)
- Ncoa1 (nuclear receptor coactivator 1)
- Ndufa13 (NADH:ubiquinone oxidoreductase subunit A13)
- Nhlh2 (nescient helix loop helix 2)
- Npepps (aminopeptidase puromycin sensitive)
- Npr1 (natriuretic peptide receptor 1)
- Nr0b2 (nuclear receptor subfamily 0, group B, member 2)
- Nr1h3 (nuclear receptor subfamily 1, group H, member 3)
- Nr3c1 (nuclear receptor subfamily 3, group C, member 1)
- Nr5a2 (nuclear receptor subfamily 5, group A, member 2)
- Otx1 (orthodenticle homeobox 1)
- Pepd (peptidase D)
- Plekha1 (pleckstrin homology domain containing A1)
- Por (cytochrome p450 oxidoreductase)
- Prl3c1 (prolactin family 3, subfamily c, member 1)
- Prokr2 (prokineticin receptor 2)
- Pyy (peptide YY)
- repro19
- Safb (scaffold attachment factor B)
- Sgpl1 (sphingosine phosphate lyase 1)
- Srgap3 (SLIT-ROBO Rho GTPase activating protein 3)
- Tent5d (terminal nucleotidyltransferase 5D)
- Timp1 (tissue inhibitor of metalloproteinase 1)
- Tsc22d3 (TSC22 domain family, member 3)
- Usp26 (ubiquitin specific peptidase 26)
- Vip (vasoactive intestinal polypeptide)
- ww1
- Wwox (WW domain-containing oxidoreductase)
- Zbtb16 (zinc finger and BTB domain containing 16)

Identifier: MP:0005180
Synonyms: abnormal circulating level of testosterone
Parent terms: is a abnormal circulating androgen level; is a abnormal testosterone level
Child terms with annotated genes: decreased circulating testosterone level (51); increased circulating testosterone level (25)
